# SLT2

Organism: Saccharomyces cerevisiae
Source: YeastEnrichr library PPI Hubs BioGRID 2018
Set type: interaction partners of the named gene

Genes (103):
- ADA2 (chromatin-binding transcription regulator ADA2)
- AHA1 (Aha1p)
- ARP2 (actin-related protein 2)
- ASC1 (40S ribosomal protein RACK1 ASC1)
- BCK1 (mitogen-activated protein kinase kinase kinase BCK1)
- BNI4 (Bni4p)
- CAF20 (Caf20p)
- CBF5 (pseudouridine synthase CBF5)
- CCR4 (CCR4-NOT core exoribonuclease subunit CCR4)
- CDC28 (cyclin-dependent serine/threonine-protein kinase CDC28)
- CDC73 (Cdc73p)
- CPR6 (peptidylprolyl isomerase CPR6)
- CRZ1 (DNA-binding transcription factor CRZ1)
- CTR9 (Ctr9p)
- CYK3 (Cyk3p)
- DHH1 (DExD/H-box ATP-dependent RNA helicase DHH1)
- DIA2 (DNA-binding SCF ubiquitin ligase subunit DIA2)
- DIG1 (Dig1p)
- DSK2 (ubiquitin domain-containing protein DSK2)
- EBS1 (Ebs1p)
- EGD2 (Egd2p)
- FOL2 (GTP cyclohydrolase I)
- FPS1 (Fps1p)
- GAL7 (UDP-glucose:hexose-1-phosphate uridylyltransferase)
- GCN3 (translation initiation factor eIF2B subunit alpha)
- GGA1 (ubiquitin-binding protein)
- GND1 (phosphogluconate dehydrogenase (decarboxylating) GND1)
- GRX3 (monothiol glutaredoxin GRX3)
- GRX4 (monothiol glutaredoxin GRX4)
- HRP1 (Hrp1p)
- HSP82 (Hsp90 family chaperone HSP82)
- IDH1 (isocitrate dehydrogenase (NAD(+)) IDH1)
- ILV5 (ketol-acid reductoisomerase)
- IPP1 (inorganic diphosphatase IPP1)
- IRC5 (putative ATPase)
- KIC1 (putative serine/threonine protein kinase KIC1)
- KIN2 (serine/threonine protein kinase KIN2)
- KSP1 (putative serine/threonine protein kinase KSP1)
- LEO1 (Paf1-complex subunit LEO1)
- LHS1 (Hsp70 family chaperone LHS1)
- LYS12 (homoisocitrate dehydrogenase)
- MKK1 (mitogen-activated protein kinase kinase MKK1)
- MKK2 (putative mitogen-activated protein kinase kinase MKK2)
- MKT1 (Mkt1p)
- MPM1 (Mpm1p)
- MSF1 (phenylalanine--tRNA ligase)
- MSG5 (tyrosine/serine/threonine protein phosphatase MSG5)
- NAB2 (mRNA-binding protein NAB2)
- NST1 (Nst1p)
- OYE2 (NADPH dehydrogenase)
- PAF1 (Paf1p)
- PDC6 (indolepyruvate decarboxylase 6)
- PIL1 (lipid-binding protein PIL1)
- PMA1 (H(+)-exporting P2-type ATPase PMA1)
- PRE3 (proteasome core particle subunit beta 1)
- PRS1 (ribose phosphate diphosphokinase subunit PRS1)
- PRS2 (ribose phosphate diphosphokinase subunit PRS2)
- PRS3 (ribose phosphate diphosphokinase subunit PRS3)
- PRS4 (ribose phosphate diphosphokinase subunit PRS4)
- PTC2 (type 2C protein phosphatase PTC2)
- PTC4 (type 2C protein phosphatase PTC4)
- PTP1 (tyrosine protein phosphatase PTP1)
- PTP2 (tyrosine protein phosphatase PTP2)
- PTP3 (tyrosine protein phosphatase PTP3)
- PUF3 (mRNA-binding protein PUF3)
- QCR2 (ubiquinol--cytochrome-c reductase subunit 2)
- RCN2 (Rcn2p)
- RLM1 (Rlm1p)
- ROM1 (Rho family guanine nucleotide exchange factor ROM1)
- ROM2 (Rho family guanine nucleotide exchange factor ROM2)
- RPA34 (DNA-directed RNA polymerase I subunit RPA34)
- RPN11 (proteasome regulatory particle lid subunit RPN11)
- RPN6 (proteasome regulatory particle lid subunit RPN6)
- RPO21 (DNA-directed RNA polymerase II core subunit RPO21)
- RPT3 (proteasome regulatory particle base subunit RPT3)
- RTF1 (RNA polymerase-associated protein)
- SDP1 (mitogen-activated protein kinase tyrosine protein phosphatase SDP1)
- SIC1 (cyclin-dependent protein serine/threonine kinase inhibiting protein SIC1)
- SIR3 (chromatin-silencing protein SIR3)
- SIS1 (type II HSP40 co-chaperone SIS1)
- SKG3 (Skg3p)
- SKO1 (Sko1p)
- SLT2 (mitogen-activated serine/threonine-protein kinase SLT2)
- SMI1 (Smi1p)
- SMK1 (mitogen-activated protein kinase SMK1)
- SNF2 (SWI/SNF catalytic subunit SNF2)
- SNF6 (Snf6p)
- SOG2 (Sog2p)
- SPA2 (Spa2p)
- SRP54 (RNA-binding signal recognition particle subunit SRP54)
- SSB2 (Hsp70 family ATPase SSB2)
- SSE1 (adenyl-nucleotide exchange factor SSE1)
- SSK2 (mitogen-activated protein kinase kinase kinase SSK2)
- SSN8 (cyclin-dependent protein serine/threonine kinase regulator SSN8)
- STE12 (homeodomain family transcription factor STE12)
- STE20 (mitogen-activated protein kinase kinase kinase kinase STE20)
- SWI4 (SBF complex DNA-binding subunit SWI4)
- SWI6 (transcriptional regulator SWI6)
- TIF2 (translation initiation factor eIF4A)
- TOR1 (phosphatidylinositol kinase-related protein kinase TOR1)
- TOR2 (phosphatidylinositol kinase-related protein kinase TOR2)
- USE1 (SNAP receptor USE1)
- YPL077C (uncharacterized protein)
